# transepithelial transport

Organism: Homo sapiens
Source: Harmonizome dataset GO Biological Process Annotations 2025
Set type: biological process
Association: gene-biological process associations from curated gene annotations
Measurement: association by literature curation

The directed movement of a substance from one side of an epithelium to the other. (Gene Ontology, GO_0070633)

Genes (19):
- SLC12A2 (solute carrier family 12 member 2)
- CLCN7 (Cl-/H+ antiporter 7)
- RHBG (Rh family B glycoprotein)
- ABCC1 (ATP binding cassette subfamily C member 1 (ABCC1 blood group))
- CXADR (CXADR cell adhesion molecule)
- BEST1 (bestrophin 1)
- GPLD1 (glycosylphosphatidylinositol specific phospholipase D1)
- ABCC2 (ATP binding cassette subfamily C member 2)
- OSTM1 (osteoclastogenesis associated transmembrane protein 1)
- RHCG (Rh family C glycoprotein)
- SLC26A6 (solute carrier family 26 member 6)
- SLC9A4 (solute carrier family 9 member A4)
- SLC1A2 (solute carrier family 1 member 2)
- ABCG2 (ATP binding cassette subfamily G member 2 (JR blood group))
- CLCNKB (chloride voltage-gated channel Kb)
- SLC1A1 (solute carrier family 1 member 1)
- SLC1A3 (solute carrier family 1 member 3)
- CLDN18 (claudin 18)
- ABCB1 (ATP binding cassette subfamily B member 1)

Link: http://amigo.geneontology.org/amigo/term/GO:0070633
